Organism: Candida tropicalis MYA-3404
Source: Gene Ontology annotations
Aspect: molecular function
Evidence codes: IEA electronic annotation

Genes annotated directly (1):
- GCN5: enables, IEA

GO term: histone H3K27 acetyltransferase activity
Catalysis of the reaction: acetyl-CoA + histone H3 L-lysine (position 27) = CoA + histone H3 N6-acetyl-L-lysine (position 27).
Identifier: GO:0044017
Synonyms: histone acetylase activity (H3-K27 specific); histone acetyltransferase activity (H3-K27 specific); histone H3-K27 acetyltransferase activity; histone lysine N-acetyltransferase activity (H3-K27 specific)
Parent terms: is a histone H3 acetyltransferase activity
